Organism: Caenorhabditis elegans
Source: WormEnrichr library GO Biological Process AutoRIF Predicted zscore
Set type: genes predicted for the term from their co-expression with genes already linked to it

Genes (200):
aat-5 abts-3 aex-3 akap-1 amt-3 apt-9 arcp-1 azin-1 B0198.3 C03H5.6 C26D10.6 C34F6.10 cab-1 camt-1 cdka-1 ceh-14 ceh-18 cest-26 cha-1 ckr-2 clh-2 clip-1 cpna-5 daf-5 dgk-1
dgk-3 dgk-5 DH11.5 dkf-2 dlk-1 dmsr-1 dmsr-8 dnbp-1 dop-2 dop-5 dyn-1 eat-4 eat-6 egl-10 egl-19 egl-2 egl-21 egl-4 egl-8 exc-7 exp-2 F10E7.9 F19C6.3 F21D12.3 F28C1.3
F28E10.1 F32B5.7 F54G2.1 flp-1 fmil-1 frm-8 frpr-5 gar-2 gbb-1 gbb-2 gcy-28 gfrl-1 glb-24 glc-3 glr-5 gpcp-1 gpr-158 grk-2 H10E21.5 H11E01.3 hda-4 hif-1 ida-1 ilcr-1 jip-1
jnk-1 jph-1 K02F2.5 K09E4.4 kcc-2 kcnl-1 kcnl-3 kin-1 kin-2 klp-4 kvs-3 lec-3 lev-10 lfi-1 lgc-39 lgc-56 lgc-58 lim-9 lin-14 lron-5 madd-4 marc-5 mca-3 mec-1 mec-18
mef-2 mfsd-6 mgl-2 mpz-1 nca-2 ncr-1 ncs-2 ncx-4 nep-11 nep-2 nep-21 nhr-88 nkb-1 nlp-14 nlp-99 npr-16 npr-2 npr-28 nrsn-1 nrx-1 nssp-70 olrn-1 par-1 pck-1 pde-1
pde-4 pde-6 pdfr-1 pgal-1 pghm-1 pitp-1 pkc-1 plc-1 pll-1 prhg-1 ptp-3 qui-1 rab-3 rbf-1 rgs-6 rhgf-1 rig-6 rimb-1 rpy-1 saeg-1 sbt-1 scd-2 seb-3 shl-1 sipa-1
slo-1 slo-2 snt-4 srsy-2 syd-1 T04C9.1 T12A7.2 T28D6.5 tag-180 tax-6 tbc-8 tent-5 tmem-132 tom-1 tpa-1 trk-1 trp-2 tub-2 twk-17 twk-2 tyra-3 unc-10 unc-103 unc-104 unc-11
unc-13 unc-14 unc-16 unc-18 unc-2 unc-25 unc-36 unc-41 unc-43 unc-49 unc-53 unc-58 unc-7 unc-73 unc-77 unc-79 unc-80 unc-9 VM106R.1 xbx-5 Y54G2A.26 ZC443.4 ZC581.9 zfh-2 zyx-1

Set: embryo development ending in birth or egg hatching (GO:0009792)
